Organism: Homo sapiens
Source: Enrichr library Rummagene signatures
Set type: gene sets mined from supplementary tables of open-access papers
Resource: https://rummagene.com/

Labelled down (506):
AAGAB AARS1 ABCC1 ACAP2 ACOT8 ACTR10 ACVR2A ADAR ADSL AEBP2 AFG3L2 AFTPH AGFG1 AGTPBP1 AKAP10 ANAPC2 ANKRD11 AP3D1 AP3S2 ARF3 ARHGAP12 ARHGAP26 ARHGEF12 ARHGEF28 ARID1B
ARL13B ARL15 ARPC2 ARVCF ASPH ASXL1 ATM ATP5F1C ATP5PD ATP6V0A1 ATP6V1E1 ATP7A ATP8A1 ATP8B4 ATXN10 ATXN2 AXIN1 BACE2 BACH2 BANP BARD1 BAZ1A BBX BCL11B BFAR
BICD1 BIRC6 BLNK BLTP3A BMPR2 BNC2 BRAF BRAP BRWD1 BUB1B BUD23 CAMKMT CAMSAP1 CAPNS1 CBFA2T2 CCAR1 CCDC126 CCDC88C CCDC90B CCNY CCS CCSER2 CCT3 CDK14 CDK17
CDK8 CDKAL1 CDYL CELF1 CFLAR CLK1 CLNS1A CNN2 CNOT1 CNOT2 CNOT6L CNST COG2 COP1 COPA COQ2 CORO1C CPT1A CREBBP CRIM1 CTBP2 CTDSPL2 CUX1 CXXC5 CYRIB
DAP3 DCAF17 DCAF6 DCAF8 DCTD DCUN1D4 DDI2 DENND1A DEPDC5 DIAPH1 DLST DNAJB6 DNAJC16 DNAJC3 DNMT1 DOP1B DUSP3 DYRK1A ECPAS EHD2 EHMT1 EIF2AK4 EIF3I EIF4G3 ELF2
ELMOD3 EML5 ENGASE ENOPH1 EPB41 EPHB4 EPS15 ERBIN ERCC6L2 ESYT2 ETFA EXOC6B EXOSC1 EYA3 FAM114A2 FAM120A FAM185A FAM53B FANCI FANCL FARP2 FBXL17 FBXL20 FBXO42 FBXO7
FBXO9 FBXW4 FCHO2 FCHSD2 FGGY FIP1L1 FKBP5 FKBP8 FLI1 FLNA FLNB FNBP1 FNDC3B FNIP1 FNTA FOXK2 FOXO1 FOXP1 G3BP1 GABPA GABPB1 GAK GALK2 GCLM GFRA1
GGA3 GLRX3 GNB1 GON4L GPATCH2L GPHRA GPHRB GPI GSK3B GSR GTF2IRD2 GTF2IRD2B GTF3C5 GUSB HACE1 HADHB HBS1L HERC1 HERPUD2 HIKESHI HNRNPC HNRNPCL1 HNRNPCL2 HNRNPCL4 HNRNPM
HNRNPUL1 HOOK3 HP1BP3 HSPA9 IARS1 IBTK IDS IFI30 IFT46 IKZF1 INO80 INSR INTS2 INTS4 IRAG2 ITCH KDM1A KDM4B KDM8 KHDC4 KLHDC10 KLHDC4 KLHL2 KNTC1 LARP1B
LARP4 LCLAT1 LCOR LDLR LEPROTL1 LHPP LPIN1 LPP LRBA LRCH3 LSM14A MAD1L1 MAP2K4 MAP4 MARK3 MARK4 MAT2A MBNL1 MCCC2 MCUB MED13L MEMO1 METTL15 METTL15P1 METTL3
MIB1 MKLN1 MRPS35 MRRF MTMR3 MYO10 MYO9B NAA38 NAP1L4 NBAS NCOA6 NDUFA10 NEK7 NFAT5 NHS NOL10 NPAT NRDC NRF1 NRIP1 NSD1 NSD2 NUP153 NUP214 NUP35
NUP42 NUP54 NUP98 ODR4 OGDH OGFOD1 ORC4 PABPN1 PALS1 PAN3 PAPOLG PAPPA PAPSS1 PCMT1 PCNX2 PDE8A PDHX PDLIM5 PDSS1 PDXK PHACTR4 PHC3 PHF14 PHIP PHLPP2
PICALM PIK3C3 PIMREG PIP5K1A PITPNB PLEKHA2 PLEKHM1 PLEKHM3 POLR2A POLR2J POLR2J2 POLR2J3 POLR3C POM121 POM121B POM121C PPFIA1 PPM1B PPM1D PPP1CB PPP1R12A PPP2R3B PPP4R1 PPP6R2 PRKCB
PRKCI PRKDC PRRC2B PRRX1 PSEN1 PTDSS1 PTGES3 PTK2 PTP4A2 PTPN11 PTPN12 PTPN22 PUM1 PWP2 QTMAN RAB11FIP1 RAB3IP RABEPK RAC1 RAD23B RAD51B RALY RAPGEF5 RBM33 RBM39
RBM4B RBM5 RBMS3 RCBTB2 RELL1 RERE RFWD3 RFX3 RHEB RHOT1 RICTOR RIPK1 RMDN3 RNF149 RNF170 RNF38 RPH3AL RSF1 RTN4 RTN4IP1 RYK SAMD3 SANBR SAP130 SATB1
SCAF8 SCIMP SCLT1 SDAD1 SDHAF2 SEC31A SETBP1 SETD2 SETD3 SFMBT2 SLC15A4 SLC43A1 SLC45A4 SLC7A6 SLTM SMARCC1 SMARCD1 SMG1 SMN1 SMN2 SNTB2 SNX1 SNX27 SNX5 SOCS7
SPAG9 SPATS2 SPIDR SRBD1 SRSF4 SSH2 STAU2 STIM1 STK40 STX5 STX6 STXBP5 SUCLG2 SUMF1 SUSD1 SUZ12 SYMPK SYTL3 TADA2A TAOK3 TBC1D22A TBCD TBCEL TCEA1 TCF25
TDRD3 TEP1 TFCP2 TGFB1 TIMM23 TIMM23B TIMMDC1 TIPIN TLK2 TMCC1 TMEM181 TMEM245 TMEM50A TNPO3 TNRC6A TNS4 TPM4 TRA2B TRAF5 TRIM35 TRIO TRMT2B TRPM7 TSEN2 TSLIG1
TTBK2 TTC7B TXLNG TXNDC11 UBA2 UBA52 UBAP2 UBAP2L UBE2D2 UBE2K UBE3A UBQLN1 UBR1 UBR5 UBXN4 UBXN7 UIMC1 UQCRC2 URI1 USHBP1 USP10 USP25 USP32 USP34 USP36
USP4 USP45 USP6 USP9Y UXS1 VAPB VMP1 VPS13D WDR20 WDR27 WDR37 WDR41 WDR7 XPNPEP3 XPO1 XRN2 YWHAE YY1AP1 ZC3H7B ZC3HC1 ZCCHC4 ZFAND6 ZFR ZFX ZKSCAN1
ZNF148 ZNF236 ZNF277 ZNF292 ZNF652 ZZZ3

Set: PMC4597608-12979 2015 42 MOESM2 ESM.xls-down Q1 Vs Q3-Unnamed 13
Study: PMC4597608
